# Microvillus inclusion disease

Organism: Homo sapiens
Source: Enrichr library Rare Diseases GeneRIF Gene Lists
Set type: genes associated with a disease
Resource: https://www.ncbi.nlm.nih.gov/gene/about-generif

Genes (11):
- CDC42 (cell division cycle 42)
- EZR (ezrin)
- MYO5B (myosin VB)
- PARD6B (par-6 family cell polarity regulator beta)
- RAB11A (RAB11A, member RAS oncogene family)
- RAB8A (RAB8A, member RAS oncogene family)
- SKIC3 (SKI3 subunit of superkiller complex)
- STX3 (syntaxin 3)
- SYTL4 (synaptotagmin like 4)
- VAMP7 (vesicle associated membrane protein 7)
- VIL1 (villin 1)
